Prominent subcalcaneal fat pad
Homo sapiens, Human Phenotype Ontology gene annotations

Abnormally increased prominence of the fat pad underneath the heal. This feature can be appreciated in figure 1 of PMID:26769062.

Identifier: HP:0032276
Parent terms: is a Abnormal foot morphology

Genes with this phenotype in their diseases (1):
- TBL1XR1 (TBL1X/Y related 1): Pierpont syndrome (OMIM:602342)
